Organism: Homo sapiens
Source: Harmonizome dataset HMDB Metabolites of Enzymes
Set type: metabolite
Association: protein-metabolite associations by manual literature curation
Measurement: association by literature curation

Genes (34):
LPL, PNPLA3, APOB, APOE, CPT1A, CPT2, APOC3, CD36, SLC27A1, CES1, APOA4, LIPA, PNPLA4, APOA1, MOGAT2, MOGAT3, LIPG, LIPC, LIPF, PLB1, MTTP, MOGAT1, APOA5, CEL, P4HB,
PNLIP, LIPE, CPT1B, CETP, DGAT2, DGAT1, MGLL, PNLIPRP1, PNLIPRP2

Set: TG(18:2(9Z,12Z)/20:3n6/o-18:0)
Link: http://www.hmdb.ca/metabolites/HMDB52680
